Disease: subacute sclerosing panencephalitis
Species: Mus musculus
Database: Alliance of Genome Resources disease annotations
Description: A viral encephalitis that has material basis in persistent central nervous system infection of the wild-type measles virus (Morbillivirus hominis) characterized by onset of personality or behavioral changes and intellectual deterioriation years after initial infection, followed by progressive decline in motor function, akinetic mutism or coma, and death. Higher incidence or shorter latency periods may be observed in those initially infected under the age of 2 or in cases of intrafamilial transmission.
Identifier: DOID:8970
Synonyms: Dawson's encephalitis; Dawson's inclusion body encephalitis; inclusion body encephalitis, measles; SSPE; subacute sclerosing leukoencephalitis; subacute sclerosing leukoencephalopathy
Parent terms: is a viral encephalitis; is a measles; is a Slow Virus Diseases
Child terms with annotated genes: Nasu-Hakola disease (1)
Evidence codes: IEA electronic annotation

Associated genes (3):
- Ifnl3 (interferon lambda 3): marker via orthology, IEA based on IFNL1 (Hsa)
- Ace (angiotensin I converting enzyme): implicated via orthology, IEA based on ACE (Hsa)
- Ifnl2 (interferon lambda 2): marker via orthology, IEA based on IFNL1 (Hsa)

Further genes annotated to more specific terms (1):
Tyrobp
